Transcription factor: ZBTB22 (zinc finger and BTB domain containing 22)
Species: Homo sapiens
Database: ChEA3, GTEx co-expression library
Content: the 300 genes whose expression follows the factor's most closely across GTEx samples

Co-expressed genes (300):
DGCR2, EFNA4, FAM110A, PNPLA1, TSLIG3C, ZBTB7B, MARK2, VMA22, ADCK2, N4BP1, BLOC1S3, ZBTB45, ASCL2, MAML3, LINC01550, SLC10A3, RPS6KB2, PLP2, CAPG, TRADD, PDCD5, KDM4A, ARHGEF19, RAB3D, CCDC12,
KCNK7, FKBPL, SLC46A2, LAMTOR4, C14orf93, AP5Z1, RNF135, GNB2, TEN1, KLC3, SEMA4A, PYCARD, INKA1, PGLS, TMEM154, MPZL3, XCR1, ZNF324, CBX4, TMEM127, ARF5, TET3, NDEL1, PARD6G, ATF6B,
DNASE2, TREX1, TREX2, TMPRSS13, TMEM102, NOD2, KAT5, MVB12A, TINCR, FCHSD1, ATP7A, ANO10, LIPN, PIGC, MAP3K1, THEM5, HDAC3, LIPM, LIMK2, TSPO, C6orf47, TMEM115, KLHL18, STX10, RAB35,
SLC61A1, ACER1, MPPE1, PRKCD, NBEAL2, RAB1B, LY6G6C, ADAT3, ARHGEF5, HS3ST6, CD1A, RPUSD1, NKPD1, GJB3, EFNA3, GBA1, WFDC5, APH1A, CEP112, VMA12, TBC1D10A, TRIM62, EPHB6, DMKN, GAL3ST4,
WNT4, LTB4R, ALKBH4, PRKD2, AATBC, KRTDAP, SERPINB8, VAV3, PLA2G4F, RAB40C, TUFT1, PEF1, ARMC7, OSBPL2, STARD5, TNFRSF18, GATA3, RDH12, CTNNBIP1, KRT80, POU2F3, LGALS7, SLC39A2, BPIFC, SH3BP1,
LINC02247, ZNF687, WDR83OS, TSNARE1, DAGLB, RUFY1, BNIPL, ZNF786, ABHD12B, LRP10, PCIF1, VPS33B, FOXN1, ASB6, LINC01948, SPPL3, PPP1R13L, TFAP2A, TSEN34, ARPC4, DEGS1, PNPT1, DGKA, IL20RA, SBSN,
GJB4, SDR9C7, MYCL, BCL11B, AMBRA1, LINC00640, CWC15, ANXA9, INO80B, ADGRF4, PKP1, EIF5B, LGALSL, KRT23, IL17RE, RALBP1, CYB561D1, ZFAND2B, LRRC57, LRSAM1, OCA2, MR1, ALOXE3, KLF3, EPHX3,
YDJC, CHD8, DLX5, SLC35H1, SACK1C, MPIG6B, KRT1, ZNF750, RASSF8, COL17A1, EAPP, TBC1D22A, RABEP2, PMS1, CLN3, RFXANK, NIPAL4, TATDN2, LDB1, VMAC, PTCD3, PUSL1, SERPINA12, CYP4F22, TRIP4,
ANKRD35, CAMSAP3, JUP, IL20RB, ZNF282, SH2D3A, BICD2, ZNF837, TGM5, TLCD3A, PGAP3, EDDM13, CAPNS2, HOPX, OTX1, SYTL1, SPSB2, EMB, GJB5, RAPGEFL1, ZNF316, RARG, XKRX, ETV3, IRF6,
NECTIN4, LYPD5, HOXC13-AS, SLC12A9-AS1, IFFO2, DEGS2, NFYC, CDC42BPA, APRT, PERP, GID8, RNASEK, DNAJC17, ALOX12B, ZNF385A, METRNL, TRIM29, ABT1, BCL11A, ABCA12, POF1B, CARD14, TMEM179B, RNF227, CHMP4C,
HPSE, DLX3, KRT10, SUMF1, CD44, TFAP2C, DSC3, EXOC5, KLK5, ZNF414, SERPINB5, AGA, RTL10, SACK1G, LIPK, ADGRF2P, ZNF581, DYNC2I1, FHDC1, CLEC2A, IL36R, SDF2, DSG1, CDSN, SPTLC3,
SCPEP1, AK6, OSTF1, PSAPL1, CASP14, NMRAL1, FBXO42, EPHB3, TMEM45A, TMEM86A, GRHL2, LTB4R2, WNT7B, KLK7, PIH1D1, REEP4, TET2, SSH3, CIBAR1, PSD4, YJU2, PGLYRP3, RAB8A, CCDC120, C5orf46
